GO term: CMG complex
Species: Schizosaccharomyces pombe
Database: Gene Ontology annotations
Description: A protein complex that contains the GINS complex, Cdc45p, and the heterohexameric MCM complex, and that is involved in unwinding DNA during replication.
Identifier: GO:0071162
Synonyms: unwindosome
Parent terms: is a DNA replication preinitiation complex; part of nuclear chromosome
Aspect: cellular component
Evidence codes: IBA biological aspect of ancestor

Genes annotated directly (1):
- psf1 (GINS complex subunit Psf1): part of, IBA
